Factor: Set1 (SET domain containing 1)
Species: Drosophila melanogaster
Database: ChIP-Atlas target genes
Method: ChIP-seq peaks within 1 kb of the transcription start site, averaged over public experiments; at most 1,000 genes are listed

Genes ranked by mean peak score (1000):
ORY, IP3K2, vap, CG12698, ps, CG1764, aux, CG31516, brwl, tun, CG8249, CASK, CG6254, CG31974, CG11454, Rilpl, Sf3a1, Irc, zfh2, Svil, HisT, mrj, RpS28a, Mgat2, Axn,
kibra, dpp, Shrm, Ptp10D, Vps33B, Fur1, sli, Targ2, CG7798, CG8405, Rabex-5, Dph1, CG7881, IleRS, Hem, pnt, CG10254, Lrr47, Fatp1, CG3223, CG11052, zf30C, pns, CG12091, Scgbeta,
CG17202, ihog, Sam-S, CG5555, myd, Ppcs, RabGGTb, Sbat, Prx6a, CG32037, gro, VhaAC45, Gnptab, pst, Sec63, pps, Dip-C, CG33791, CG18170, CG12104, Vta1, CG7970, Fatp3, fwe, CkIIalpha-i1,
Spec2, RpL13A, Dph4, CG4293, CG3894, CG12848, Appl, Lrp4, CycD, Gr97a, CG5521, toc, l(2)k10201, Non1, CG11257, Sil1, Ggamma30A, vn, Nhe1, SCAP, faf, CG2126, CG5916, Mic26-27, kay,
Trp1, CG14182, Pgant3, CG34253, CG18766, slpr, CG8306, Rrp4, ItgaPS5, Spt5, Fak, Hsp83, CG14965, Su(var)2-HP2, Sec61beta, Polr1B, l(2)gd1, Reps, Dsp1, CG9062, CG13220, Fuca, CG11714, ear, CG6276,
CG44040, beta-Man, CG33230, CG13926, ABCB7, cer, SdhA, RPA1, Mcm2, H15, GATAd, Reg-2, CG15011, CG1309, Mul1, cmet, cana, CG7341, CG32195, PheRS-m, form3, IntS9, CG43295, DEF8, gammaCOP,
Sgt1, eIF1A, Vps39, JTBR, CG42676, CG32249, Zif, CG9727, barc, Aef1, CG5346, p120ctn, rdgB, Khc, Zir, ND-B14.5B, TfIIEbeta, Ada2b, Upf3, CG17658, eEF2, SREBP, Gyc76C, CG42637, Tsf2,
Pmm2, CG34242, ema, CG32795, mRpS26, CG13698, Spt3, DCAF12, CG10804, CG10802, bc10, Trm7-32, CG18213, bowl, RluA-2, Lar, RpL23, CG13531, CG9003, CG34228, Patr-1, bdwf, Prosalpha7, CG1671, Vha55,
Snx3, prage, Cpsf5, CG4022, Usp5, BtbVII, CG32452, ArfGAP3, SPoCk, RpL37-1, lbe, CG2962, Sras, ScsbetaG, unc-45, CG11035, NAT1, CG10089, ocn, ZIPIC, sgll, CG2993, CG5196, beat-Vb, Clc,
CG6951, CG17233, Debcl, CG9932, Aptx, CG8677, Atg18b, ERR, Atg18a, Pfrx, Pcd, CG34296, wap, Usp2, Dfd, bin3, Scamp, Ahcy, wech, srw, CG1316, CG11583, CG17570, Ttc7, Kr-h2,
CG9154, CalpC, nudE, CG6707, CG46387, Rrp45, CG4768, wde, CG12935, PCNA2, CG10366, CG8034, Trf4-1, CG12112, Mbs, Diap1, Pp1-Y1, RpL35, Rab18, Npc2b, CG32365, bbg, CG1896, Tbca, CG32280,
Asciz, Hsp70Ba, ytr, und, gbb, eIF6, Taf11, Rop, Ras64B, Fam92, SNF4Agamma, Akt, Incenp, Br140, InR, CG6908, CG2767, Sarm, Dyrk2, Rab9, Rich, Ddx1, mv, SCOT, mthl3,
CG10764, hop, Tim8, olf413, Mhcl, eEF1alpha1, bib, Trs23, PrBP, Sgf11, CG32202, Nhe2, Snap29, CG5554, Hmg-2, disp, ECSIT, ths, Ir48c, luna, Rpi, CG30423, CG16896, vari, Trc8,
CG46307, RpL41, NaCP60E, Wdr82, RpL26, CG3902, GlcAT-P, alph, CG31041, Unc-76, CG42404, Amt, kis, cyst, CG40045, Snp, CG13501, shv, crq, Gpo1, PI31, ADD1, CG44247, CG14762, sty,
CG43711, p130CAS, RpL3, CG6693, snRNP-U1-C, gukh, eEF1alpha2, Rbfox1, Sap-r, zip, uzip, CAH3, Su(Tpl), Prp3, Mi-2, raw, Pura, CG10376, CG10343, Tlk, Rala, pr, neb, CG9917, CG32579,
RpL15, Sse, CG31729, Pect, CG16972, siz, CG10581, vir-1, hth, MCU, tinc, Alg1, Vha68-2, Pcyt1, nub, Acsx1R, Acsx2, CG44001, CG44000, CG33995, CG31650, CG7222, CG12341, P58IPK, CG12056,
Cks30A, mld, CG14186, RpL11, cv-c, MESR3, TRAM, Rab1, Idi, AP-2sigma, Qsox1, CG4676, l(3)87Df, CG46281, CG46280, l(2)05287, CG9257, CG12106, PPP1R15, osa, EndoA, CG14292, CG12057, Oatp74D, CG6333,
emc, CG11999, CG1161, CG13689, H, ASPP, nuf, CG9886, CG34447, CG30020, pigs, Cpr, CG32816, RpS11, Sox14, Fili, CG4622, Df31, CG8468, His2B:CG33904, His2B:CG33898, His2B:CG33896, His2B:CG33894, His2B:CG33892, His2B:CG33890,
His2B:CG33868, DIP-epsilon, CG13982, CG43867, His4:CG33909, His4:CG33905, His4:CG33903, His4:CG33901, His4:CG33889, His4:CG33887, His4:CG33885, His4:CG33883, His4:CG31611, His3:CG33866, His3:CG33863, His3:CG33860, His3:CG33857, His3:CG33854, His3:CG33851, His3:CG33848, His3:CG33845, His3:CG33842, His3:CG33839, His3:CG33836, His3:CG33833,
His3:CG33815, His3:CG33812, His3:CG33809, His3:CG33806, His3:CG33803, His3:CG31613, CG33229, Pxt, pain, RpS29, eEF1gamma, betaCOP, fz, CG31279, Fntb, capt, Tango14, egr, Cdc14, LanB1, bun, CG11248, Als2, CG11095, His3:CG33830,
His3:CG33827, His3:CG33824, His3:CG33821, His3:CG33818, Nop10, pyx, apt, CG13720, tws, Tsr1, Ogdh, CG42674, Octbeta2R, betaTub56D, CG7744, Spt20, CG9776, CG5390, CG4968, CG4741, CG14645, Adck1, Nup44A, ACC, CG13692,
CG11885, Pez, CG8230, Orc6, CG13482, CG7208, Arp5, Stat92E, sws, His2A:CG33865, His2A:CG33862, His2A:CG33850, His2A:CG33847, His2A:CG33844, His2A:CG33841, His2A:CG33838, His2A:CG33835, His2A:CG33832, His2A:CG33808, mRpS34, Pym, Sec24CD, His2B:CG33910, His2B:CG33908, His2B:CG33906,
His2B:CG33902, His2B:CG33900, His2B:CG33888, His2B:CG33886, His2B:CG33884, His2B:CG33882, His2B:CG33880, His2B:CG33878, His2B:CG33876, His2B:CG33874, His2B:CG33872, His2B:CG33870, RpS3, CG10165, yps, nan, jing, CG6901, CG44044, salr, Hsp70Bb, PolA1, SpdS, Calr, CG30184,
ast, S, RhoBTB, Ide, rogdi, aqz, Snx27, Dif, PPO3, CycG, CG9890, Ptpmeg2, tou, osp, Pde8, Lamp1, CG12236, Echs1, GLS, RpL7, Ripalpha, srp, RpL30, ksh, CG14200,
CG12204, CG6420, CG14244, mtd, mtTFB1, Ccdc56, CG11658, TM4SF, alphaTub84B, Tailor, ssx, slmb, CG5793, Ptp99A, TfIIA-S, Pli, RpL24, CG16957, ush, Prosap, CG11837, eIF1, RpL28, ND-B14.7, rg,
CG32767, CG15465, asl, sn, RpL21, RpL10, Syngr, CG30484, bel, Baldspot, Fkbp59, achi, CG13151, RpS15Ab, Lsm10, GILT1, CG9555, Galphai, RpL32, CG7943, CG10321, Nrt, RpS30, Usp1, RpL23A,
ATPsynO, ap, Cdk4, sw, Eip63E, fray, CG7694, CG1146, Cog1, wdn, Prp39, Boot, nst, robo2, Sirt2, CG4360, shot, Tsen34, Trl, Mgat4a, CG5886, CG14545, sra, Bin1, CG3625,
Dhc64C, RpS8, Maf1, CG15514, tefu, Hsc70-4, Ythdc1, CG12010, borr, pon, Alms1a, Ilk, Trmt112, Usp20-33, Snrk, mam, CG6126, CG31287, Sec61alpha, Daxx, rhea, CG3548, ATPsynF, Jupiter, CG14710,
CG17646, Cpr67B, PolrMT, CG14339, RpL6, bbc, CG11964, TER94, Rm62, CG15877, spn-D, Rho1, CG8414, CG34293, Cmtr1, CG15375, Cpr49Ab, CG11342, tai, yata, ATPsyngamma, CG12054, ATPsynC, jumu, Abl,
ckn, Med, spin, KP78b, KP78a, CG5191, CG10877, galectin, alpha-Est3, alpha-Est2, dnc, Mrp4, LRP1, CG14757, mod(mdg4), kra, Ubi-p63E, SecS, Uvrag, Slu7, Pkc98E, Drep4, CenG1A, PNUTS, Mesh1,
Wdr62, RpS16, Camp, CG4294, D19B, CG43293, zfh1, Tnks, RASSF8, eca, CG32939, CG18542, wge, Not3, CG43107, CG43103, CG17698, CG34457, mfrn, Wnk, Gp93, Toll-4, Su(z)2, Exn, beat-Vc,
PAN2, DPCoAC, CG5180, AIMP1, CG41099, CG8026, CG45085, Prtl99C, Atg16, yem, Ctl2, Glut4EF, mura, mon2, RnpS1, CG8673, alc, RpS24, CG8788, CG44286, CG3732, heph, CG2003, Pglym78, Lrch,
CLIP-190, CG11882, RpL34b, CG8132, CG34117, cta, CIA30, CG7601, Bka, SCCRO4, Pex23, spir, PAN3, CG32486, RpS20, CG17271, rut, CheA56a, CG7920, CG30122, Ssl1, Inx3, Chro, fy, emb,
Act5C, Trpm, Tctp, Sema1a, SdhC, Esyt2, Cftr, Ugt316A1, Sfxn2, RpS27A, Ip259, primo-2, primo-1, IP3K1, Argp, CG9175, Cul5, Bicra, lace, RFeSP, CPT2, CG11883, Mapmodulin, RpS3A, CG33465,
CG5567, janB, janA, Sry-beta, Sry-alpha, eas, Sf3b3, ScsbetaA, CG42553, mirr, Pino, CG11961, oys, COX7C, eIF3a, cnc, Yeti, RpS5a, Chchd2, CG1074, Sar1, Capr, yin, Glyp, CG2930,
RpS23, CG13896, Hsc70-5, CG8531, CG2924, CG30349, CCT8, VhaAC39-1, lush, Spn88Ea, CG9372, CG8010, Nelf-A, CG3337, bic, Pdi, CG17574, Rab26, Pc, Fancm, kuz, B4, stc, Vps16A, TrpRS,
Nubpl, CG32073, CG12522, kst, Drsl6, Drsl1, p24-2, Unc-115b, LRR, Coq9, CG30496, bug, Diap2, klar, Pngl, CG1636, CG15343, drn, RpL27, RpL19, CG3776, CG10038, Mondo, Hipk, Cypl,
nanos, CG11779, Cdk5, CG30466, OstDelta, CG14488, Psc, Cnx99A, CG2906, CG14764, l(1)G0320, RpS28b, msk, Arp3, sta, sesB, rno, mri, inc, pico, SsRbeta, Pgm1, Nup205, TyrRS, Phb2,
Gale, CG33158, kek1, Idgf6, jet, RpL5, Jon25Biii, CG17490, CG4612, CG30195, CG2852, Brca2, pAbp, Sik3, CG42855, TTLL4A, GstE12, Usp47, DnaJ-1, Der-1, SCaMC, ctrip, CG10600, CG43188, CG32104,
tsr, sei, CG30089, lectin-22C, hts, VhaM9.7-b, Su(dx), CalpA, COX8, tok, CG13630, p23, mthl14, E(bx), Hsp70Ab, Hsp70Aa, RpLP1, RpL4, CG13690, BCAS2, GluProRS, AP-1sigma, pes, anox, SLIRP1
